# centromeric DNA binding

Organism: Mus musculus
Source: Gene Ontology annotations
Aspect: molecular function
Evidence codes: IBA biological aspect of ancestor; IDA direct assay; IEA electronic annotation

Binding to a centromere, a region of chromosome where the spindle fibers attach during mitosis and meiosis.

Genes annotated directly (4):
- Cenpc1 (centromere protein C1): enables, IEA; IBA
- Mlh3 (mutL homolog 3): enables, IDA PMID:16260499; IBA
- Msh2 (mutS homolog 2): enables, IDA (occurs in spermatocyte; occurs in testis) PMID:16260499
- Msh3 (mutS homolog 3): enables, IDA (occurs in spermatocyte; occurs in testis) PMID:16260499

Identifier: GO:0019237
Synonyms: centromere binding
Parent terms: is a sequence-specific double-stranded DNA binding
